Organism: Saccharomyces cerevisiae S288C
Source: Saccharomyces Genome Database phenotype annotations

Genes whose perturbation gives this phenotype (1):
- MFA1 (mating pheromone a): unspecified, classical genetics PMID:16963638

Phenotype: pheromone production: normal
The production of mating pheromones.
